Organism: Homo sapiens
Source: Harmonizome dataset PFOCR Pathway Figure Associations 2024
Set type: pathway
Association: protein-pathway associations extracted from figures in published literature
Measurement: association by literature curation

Genes (9):
- MTOR (mechanistic target of rapamycin kinase)
- PCNA (proliferating cell nuclear antigen)
- JUN (Jun proto-oncogene, AP-1 transcription factor subunit)
- ALDOA (aldolase, fructose-bisphosphate A)
- CXCL12 (C-X-C motif chemokine ligand 12)
- CXCR4 (C-X-C motif chemokine receptor 4)
- GAPDH (glyceraldehyde-3-phosphate dehydrogenase)
- PFKP (phosphofructokinase, platelet)
- PKM (pyruvate kinase M1/2)

Set: PMC10382028__F1
Plant-derived extracts and metabolic modulation in leukemia: a promising approach to overcome treatment resistance (Pathway Figure Optical Character Recognition, )
Study: PMC10382028
Link: https://pfocr.wikipathways.org/figures/PMC10382028__F1.html
